dGDP
Homo sapiens, Harmonizome dataset MW Enzyme Metabolite Associations

A purine 2'-deoxyribonucleoside 5'-diphosphate having guanine as the nucleobase. (Chemical Entities of Biological Interest Ontology, CHEBI_28862)

Link: https://www.kegg.jp/entry/C00361
Set type: metabolite
Association: protein-metabolite associations from low-throughput or high-throughput metabolomics studies
Measurement: association by data aggregation

Genes (11):
RRM2 GUK1 RRM1 RRM2B NME6 NME2 PKLR NME4 NME1-NME2 PKM NME1
